Organism: Macaca mulatta
Source: Gene Ontology annotations
Aspect: molecular function
Evidence codes: IBA biological aspect of ancestor; IEA electronic annotation

Genes annotated directly (1):
- DESI2 (desumoylating isopeptidase 2): enables, IBA

Genes annotated directly: enables, IEA (18):
- USP5 (ubiquitin specific peptidase 5)
- JOSD1 (Josephin domain containing 1)
- USP9X (ubiquitin specific peptidase 9 X-linked)
- USP14 (ubiquitin specific peptidase 14)
- UCHL3 (ubiquitin C-terminal hydrolase L3)
- USP12 (ubiquitin specific peptidase 12)
- STAMBP (STAM binding protein)
- USP46 (ubiquitin specific peptidase 46)
- USP26 (ubiquitin specific peptidase 26)
- USP15 (ubiquitin specific peptidase 15)
- USP48 (ubiquitin specific peptidase 48)
- USP25 (ubiquitin specific peptidase 25)
- JOSD2 (Josephin domain containing 2)
- OTUD5
- USP7 (ubiquitin specific peptidase 7)
- USP44 (ubiquitin specific peptidase 44)
- ZRANB1 (zinc finger RANBP2-type containing 1)
- USP47 (ubiquitin specific peptidase 47)

Further genes annotated to more specific terms (76):
- USP19 (ubiquitin specific peptidase 19)
- OTUB1
- USP2 (ubiquitin specific peptidase 2)
- EIF3H (eukaryotic translation initiation factor 3 subunit H)
- CYLD
- TNFAIP3 (TNF alpha induced protein 3)
- MYSM1 (Myb like, SWIRM and MPN domains 1)
- USP22 (ubiquitin specific peptidase 22)
- STAMBPL1 (STAM binding protein like 1)
- USP32 (ubiquitin specific peptidase 32)
- COPS5 (COP9 signalosome subunit 5)
- OTUD4
- USP54 (ubiquitin specific peptidase 54)
- USP27X (ubiquitin specific peptidase 27 X-linked)
- USP50 (ubiquitin specific peptidase 50)
- USP29 (ubiquitin specific peptidase 29)
- USP36 (ubiquitin specific peptidase 36)
- BRCC3 (BRCA1/BRCA2-containing complex subunit 3)
- USP38 (ubiquitin specific peptidase 38)
- USP8 (ubiquitin specific peptidase 8)
- USP28 (ubiquitin specific peptidase 28)
- USP20 (ubiquitin specific peptidase 20)
- USP11 (ubiquitin specific peptidase 11)
- UCHL1 (ubiquitin C-terminal hydrolase L1)
- USP42 (ubiquitin specific peptidase 42)
- TANK (TRAF family member associated NFKB activator)
- USP18 (ubiquitin specific peptidase 18)
- USP30 (ubiquitin specific peptidase 30)
- USP37 (ubiquitin specific peptidase 37)
- MINDY2
- OTUD3
- ATXN3 (ataxin 3)
- USP35 (ubiquitin specific peptidase 35)
- USP9Y (ubiquitin specific peptidase 9 Y-linked)
- USP21 (ubiquitin specific peptidase 21)
- ZC3H12A (zinc finger CCCH-type containing 12A)
- USP43 (ubiquitin specific peptidase 43)
- USP3 (ubiquitin specific peptidase 3)
- OTUD7B
- MINDY3
- MINDY4
- OTUD1
- USP45 (ubiquitin specific peptidase 45)
- YOD1
- OTUD6B
- USP53 (ubiquitin specific peptidase 53)
- MINDY1
- USP13 (ubiquitin specific peptidase 13)
- OTUD7A
- OTULIN
- OTUB2
- USP4 (ubiquitin specific peptidase 4)
- MPND (MPN domain containing)
- EIF3F (eukaryotic translation initiation factor 3 subunit F)
- PSMD14 (proteasome 26S subunit, non-ATPase 14)
- USP40 (ubiquitin specific peptidase 40)
- USP49 (ubiquitin specific peptidase 49)
- LOC106996741 (ubiquitin carboxyl-terminal hydrolase 17-like protein 6)
- UCHL5 (ubiquitin C-terminal hydrolase L5)
- USP24 (ubiquitin specific peptidase 24)
- USP34 (ubiquitin specific peptidase 34)
- USP1 (ubiquitin specific peptidase 1)
- OTUD6A
- MINDY4B (MINDY family member 4B)
- USP16 (ubiquitin specific peptidase 16)
- A0A5F8ALB9
- USP10 (ubiquitin specific peptidase 10)
- BAP1
- USP51 (ubiquitin specific peptidase 51)
- SENP3 (SUMO specific peptidase 3)
- USP33 (ubiquitin specific peptidase 33)
- USP39 (ubiquitin specific peptidase 39)
- ZUP1 (zinc finger containing ubiquitin peptidase 1)
- LOC114675428 (ubiquitin carboxyl-terminal hydrolase 17)
- VCPIP1 (valosin containing protein interacting protein 1)
- USP31 (ubiquitin specific peptidase 31)

GO term: deubiquitinase activity
An isopeptidase activity that cleaves ubiquitin from a target protein to which it is conjugated.
Identifier: GO:0101005
Synonyms: ubiquitinyl hydrolase activity
Parent terms: is a ubiquitin-like protein peptidase activity
Child terms with annotated genes: cysteine-type deubiquitinase activity (88); K63-linked deubiquitinase activity (13); metal-dependent deubiquitinase activity (9); histone deubiquitinase activity (10); K11-linked deubiquitinase activity (1); K48-linked deubiquitinase activity (17)
